Cluster headache
Homo sapiens, Enrichr library Rare Diseases GeneRIF ARCHS4 Predictions

Set type: genes associated with a disease
Resource: https://www.ncbi.nlm.nih.gov/gene/about-generif

Genes (200):
A1BG, A1CF, ABCA6, ABCA8, ABCA9, ABCC6, ABCC9, ACOT11, ACSM2A, ACSM5, ADAMTSL3, ADH1A, ADH1B, ADH1C, ADH6, AFM, AGXT, ALDH2, ANG, ANGPTL3, AOPEP, APOF, APOL6, ARHGEF10L, ARHGEF12,
ARPIN, ASPA, ATP10B, BHMT2, BTBD19, C15orf40, C1QTNF1, C1R, C1RL, C1S, C2, C3, C3P1, C4A, C4BPA, C4BPB, C6, C8A, C8B, CACNA1D, CDKL5, CFB, CFD, CFH, CFHR3,
CFI, CFLAR, CHRD, CLIP1, CLN5, CRH, CSF1, CSPG4P12, CYBRD1, CYP1A2, CYP2C8, CYP2C9, CYP2E1, CYP3A5, CYP4A11, DDR2, DEPP1, DRAM1, ECHDC2, ECM2, EHD2, ENG, EPAS1, F11, FAM228B,
FAM241A, FLCN, FMO2, FMO3, FMO5, FRK, FTCD, GGT5, GHR, GNE, H6PD, HLA-DQA1, HNF4A, HNRNPA1P54, HOOK3, HP, HPN, HPR, HSD17B13, IGFBP7, IL13RA1, IL1R1, IL3, ISLR, ITIH1,
ITIH4, KANK2, KCNC4, KLF9, KYNU, LAMA4, LEPR, LILRB5, LRRC32, LTBP2, LTBR, MAOB, MAT1A, MBL2, MCF2L2, MLXIPL, MPV17L, MTND4P20, MVP, MXRA7, MXRA8, MYLK3, MYORG, NEDD4, NEUROD1,
NFIC, NOTCH4, NR1H4, NUPR1, OPA3, OTC, PAH, PBLD, PCSK7, PDE4DIP, PDGFRB, PEAK1, PGPEP1, PHLDB1, PLA2G4C, PLA2R1, PLG, PLIN5, PLXNA3, PODN, PPARA, PROC, PTPRB, PXDC1, RAPH1,
RBMS3, RDH16, RGN, RP11-568K15.1, RP5-966M1.6, RPAP2, RPS6KA5, SAMD4A, SEC16B, SELENOP, SERPINA10, SERPING1, SH3PXD2A, SIDT2, SIK2, SLC25A47, SLC27A5, SLC2A10, SLC2A2, SLC33A1, SLC38A4, SLCO2B1, SOCS3, STARD8, STAT2,
SULT1B1, TLCD2, TMEM119, TMEM127, TMEM176A, TMEM176B, TMEM236, TMPRSS6, TNS1, TNS2, TRIM56, TRPM4, TTC7B, UGT1A1, UGT2B7, UNC80, UPB1, UROC1, WDPCP, WTIP, ZBTB20, ZFP36, ZKSCAN1, ZNF26, ZSWIM8
